Organism: Homo sapiens
Source: GenCC gene-disease validity submissions

Genes (1):
- BEST1 (bestrophin 1): definitive (autosomal recessive, Ambry Genetics); strong (autosomal recessive, Labcorp Genetics (formerly Invitae)) PMID:18179881 PMID:21330666; supportive (autosomal recessive, Orphanet) PMID:18179881; definitive (autosomal recessive, G2P) PMID:18179881; 1 more

Disease: autosomal recessive bestrophinopathy
Identifier: MONDO:0012733
